# nucleotide-activated protein kinase complex

Organism: Rattus norvegicus
Source: Gene Ontology annotations
Aspect: cellular component
Evidence codes: IBA biological aspect of ancestor; IDA direct assay; IEA electronic annotation; ISO sequence orthology

A protein complex that possesses nucleotide-dependent protein kinase activity. The nucleotide can be AMP (in S. pombe and human) or ADP (in S. cerevisiae).

Genes annotated directly (11):
- Prkaa2 (protein kinase AMP-activated catalytic subunit alpha 2): part of, IDA PMID:16648175; IBA; IEA; ISO
- Prkar2a (protein kinase cAMP-dependent type II regulatory subunit alpha): part of, ISO
- Prkab2 (protein kinase AMP-activated non-catalytic subunit beta 2): part of, IDA PMID:16648175; IBA; ISO
- Prkaa1 (protein kinase AMP-activated catalytic subunit alpha 1): part of, IDA PMID:16648175; IDA PMID:17851531; IDA PMID:21399626; IBA; 2 more
- Sesn2 (sestrin 2): colocalizes with, IEA | part of, ISO
- Prkag1 (protein kinase AMP-activated non-catalytic subunit gamma 1): part of, IDA PMID:16648175; IDA PMID:17851531; IDA PMID:21399626; IBA; 2 more
- Prkaca (protein kinase cAMP-activated catalytic subunit alpha): part of, ISO
- Prkab1 (protein kinase AMP-activated non-catalytic subunit beta 1): part of, IDA PMID:16648175; IBA; IEA; ISO
- Prkar1a (protein kinase cAMP-dependent type I regulatory subunit alpha): part of, ISO
- Prkag3 (protein kinase AMP-activated non-catalytic subunit gamma 3): part of, IDA PMID:10698692; IBA; IEA; ISO
- Prkag2 (protein kinase AMP-activated non-catalytic subunit gamma 2): part of, IDA PMID:10698692; IDA PMID:16648175; IBA; IEA; 1 more

Identifier: GO:0031588
Parent terms: is a intracellular protein-containing complex; is a protein kinase complex
